Organism: Homo sapiens
Source: SignatureDB (Staudt laboratory)

Genes (5):
- ENO1
- GAPDH
- LDHA
- PGAM1
- TPI1

Gene list: GLYCOLYSIS
